Relations of Homo sapiens PLEKHA4 in curated interaction databases, through Pathway Commons (part 2 of 4)

PLEKHA4 interacts with EPS15L1 (BioGRID) [PMID 31091453]; ERAL1 (BioGRID) [PMID 31091453]; ERAP1 (BioGRID) [PMID 31091453]; ERAP2 (BioGRID) [PMID 31091453]; ERBIN (BioGRID) [PMID 31091453]; ERC1 (BioGRID) [PMID 31091453]; ERCC2 (BioGRID) [PMID 31091453]; ERCC3 (BioGRID) [PMID 31091453]; ERCC6L (BioGRID) [PMID 31091453]; ERGIC2 (BioGRID) [PMID 31091453]; ERGIC3 (BioGRID) [PMID 31091453]; ERI1 (BioGRID) [PMID 31091453]; ERLIN1 (BioGRID) [PMID 31091453]; ERLIN2 (BioGRID) [PMID 31091453]; ERN2 (BioGRID) [PMID 31091453]; ERO1A (BioGRID) [PMID 31091453]; ERO1B (BioGRID) [PMID 31091453]; ESCO2 (BioGRID) [PMID 31091453]; ESPL1 (BioGRID) [PMID 31091453]; ESRP2 (BioGRID) [PMID 31091453]; ESYT1 (BioGRID) [PMID 31091453]; ESYT2 (BioGRID) [PMID 31091453]; ETF1 (BioGRID) [PMID 31091453]; ETFA (BioGRID) [PMID 31091453]; ETFB (BioGRID) [PMID 31091453].
PLEKHA4 interacts with EWSR1 (BioGRID) [PMID 31091453]; EXD2 (BioGRID) [PMID 31091453]; EXOC1 (BioGRID) [PMID 31091453]; EXOC2 (BioGRID) [PMID 31091453]; EXOC4 (BioGRID) [PMID 31091453]; EXOC5 (BioGRID) [PMID 31091453]; EXOC6B (BioGRID) [PMID 31091453]; EXOC7 (BioGRID) [PMID 31091453]; EXOC8 (BioGRID) [PMID 31091453]; EXOSC1 (BioGRID) [PMID 31091453]; EXOSC10 (BioGRID) [PMID 31091453]; EXOSC2 (BioGRID) [PMID 31091453]; EXOSC3 (BioGRID) [PMID 31091453]; EXOSC4 (BioGRID) [PMID 31091453]; EXOSC6 (BioGRID) [PMID 31091453]; EXOSC7 (BioGRID) [PMID 31091453]; EXOSC8 (BioGRID) [PMID 31091453]; EZH2 (BioGRID) [PMID 31091453]; FADS1 (BioGRID) [PMID 31091453]; FADS2 (BioGRID) [PMID 31091453]; FAF2 (BioGRID) [PMID 31091453]; FAHD1 (BioGRID) [PMID 31091453]; FAM111B (BioGRID) [PMID 31091453]; FAM120A (BioGRID) [PMID 31091453]; FAM120B (BioGRID) [PMID 31091453].
PLEKHA4 interacts with FAM131B (BioGRID) [PMID 31091453]; FAM76B (BioGRID) [PMID 31091453]; FAM83B (BioGRID) [PMID 31091453]; FAM91A1 (BioGRID) [PMID 31091453]; FAM98A (BioGRID) [PMID 31091453]; FAM98B (BioGRID) [PMID 31091453]; FAM98C (BioGRID) [PMID 31091453]; FANCD2 (BioGRID) [PMID 31091453]; FANCI (BioGRID) [PMID 31091453]; FAR1 (BioGRID) [PMID 31091453]; FARP1 (BioGRID) [PMID 31091453]; FARS2 (BioGRID) [PMID 31091453]; FARSA (BioGRID) [PMID 31091453]; FARSB (BioGRID) [PMID 31091453]; FASN (BioGRID) [PMID 31091453]; FASTKD2 (BioGRID) [PMID 31091453]; FASTKD5 (BioGRID) [PMID 31091453]; FAU (BioGRID) [PMID 31091453]; FBL (BioGRID) [PMID 31091453]; FBXL18 (BioGRID) [PMID 31091453]; FBXO3 (BioGRID) [PMID 31091453]; FBXW11 (BioGRID) [PMID 31091453]; FDXR (BioGRID) [PMID 31091453]; FECH (BioGRID) [PMID 31091453]; FEN1 (BioGRID) [PMID 31091453].
PLEKHA4 interacts with FH (BioGRID) [PMID 31091453]; FHL1 (BioGRID) [PMID 31091453]; FHL2 (BioGRID) [PMID 31091453]; FHOD1 (BioGRID) [PMID 31091453]; FIGNL1 (BioGRID) [PMID 31091453]; FIP1L1 (BioGRID) [PMID 31091453]; FKBP4 (BioGRID) [PMID 31091453]; FKBP8 (BioGRID) [PMID 31091453]; FLAD1 (BioGRID) [PMID 31091453]; FLII (BioGRID) [PMID 31091453]; FLNA (BioGRID) [PMID 31091453]; FLNB (BioGRID) [PMID 31091453]; FLNC (BioGRID) [PMID 31091453]; FLOT1 (BioGRID) [PMID 31091453]; FLOT2 (BioGRID) [PMID 31091453]; FLVCR1 (BioGRID) [PMID 31091453]; FLYWCH1 (BioGRID) [PMID 31091453]; FMR1 (BioGRID) [PMID 31091453]; FN3KRP (BioGRID) [PMID 31091453]; FOXC1 (BioGRID) [PMID 31091453]; FOXK1 (BioGRID) [PMID 31091453]; FOXS1 (BioGRID) [PMID 31091453]; FRG1 (BioGRID) [PMID 31091453]; FTSJ1 (BioGRID) [PMID 31091453]; FTSJ3 (BioGRID) [PMID 31091453].
PLEKHA4 interacts with FUBP3 (BioGRID) [PMID 31091453]; FUS (BioGRID) [PMID 31091453]; FXR1 (BioGRID) [PMID 31091453]; FXR2 (BioGRID) [PMID 31091453]; FYN (BioGRID) [PMID 31091453]; FYTTD1 (BioGRID) [PMID 31091453]; G3BP1 (BioGRID) [PMID 31091453]; GAK (BioGRID) [PMID 31091453]; GALC (BioGRID) [PMID 31091453]; GALK1 (BioGRID) [PMID 31091453]; GANAB (BioGRID) [PMID 31091453]; GAPDH (BioGRID) [PMID 31091453]; GAPVD1 (BioGRID) [PMID 31091453]; GAR1 (BioGRID) [PMID 31091453]; GARS1 (BioGRID) [PMID 31091453]; GART (BioGRID) [PMID 31091453]; GATA6 (BioGRID) [PMID 31091453]; GATAD2A (BioGRID) [PMID 31091453]; GATAD2B (BioGRID) [PMID 31091453]; GATD3 (BioGRID) [PMID 31091453]; GBF1 (BioGRID) [PMID 31091453]; GCAT (BioGRID) [PMID 31091453]; GCLM (BioGRID) [PMID 31091453]; GCN1 (BioGRID) [PMID 31091453]; GDI2 (BioGRID) [PMID 31091453].
PLEKHA4 interacts with GEMIN2 (BioGRID) [PMID 31091453]; GEMIN4 (BioGRID) [PMID 31091453]; GEMIN5 (BioGRID) [PMID 31091453]; GEMIN6 (BioGRID) [PMID 31091453]; GEN1 (BioGRID) [PMID 31091453]; GFM1 (BioGRID) [PMID 31091453]; GFM2 (BioGRID) [PMID 31091453]; GFPT1 (BioGRID) [PMID 31091453]; GFPT2 (BioGRID) [PMID 31091453]; GGCT (BioGRID) [PMID 31091453]; GGCX (BioGRID) [PMID 31091453]; GHDC (BioGRID) [PMID 31091453]; GIGYF2 (BioGRID) [PMID 31091453]; GINS1 (BioGRID) [PMID 31091453]; GIPC1 (BioGRID) [PMID 31091453]; GIT1 (BioGRID) [PMID 31091453]; GIT2 (BioGRID) [PMID 31091453]; GK2 (BioGRID) [PMID 31091453]; GLDC (BioGRID) [PMID 31091453]; GLI1 (BioGRID) [PMID 31091453]; GLMN (BioGRID) [PMID 31091453]; GLRX3 (BioGRID) [PMID 31091453]; GLS (BioGRID) [PMID 31091453]; GLUD1 (BioGRID) [PMID 31091453]; GLUL (BioGRID) [PMID 31091453].
PLEKHA4 interacts with GLYR1 (BioGRID) [PMID 31091453]; GMDS (BioGRID) [PMID 31091453]; GMNN (BioGRID) [PMID 31091453]; GMPPA (BioGRID) [PMID 31091453]; GMPS (BioGRID) [PMID 31091453]; GNA13 (BioGRID) [PMID 31091453]; GNAI2 (BioGRID) [PMID 31091453]; GNAS (BioGRID) [PMID 31091453]; GNB1 (BioGRID) [PMID 31091453]; GNB1L (BioGRID) [PMID 31091453]; GNB2 (BioGRID) [PMID 31091453]; GNE (BioGRID) [PMID 31091453]; GNL1 (BioGRID) [PMID 31091453]; GNL2 (BioGRID) [PMID 31091453]; GNL3L (BioGRID) [PMID 31091453]; GNPDA1 (BioGRID) [PMID 31091453]; GOLGA5 (BioGRID) [PMID 31091453]; GOLGB1 (BioGRID) [PMID 31091453]; GOLPH3 (BioGRID) [PMID 31091453]; GOPC (BioGRID) [PMID 31091453]; GPAA1 (BioGRID) [PMID 31091453]; GPAT3 (BioGRID) [PMID 31091453]; GPAT4 (BioGRID) [PMID 31091453]; GPATCH1 (BioGRID) [PMID 31091453]; GPATCH8 (BioGRID) [PMID 31091453].
PLEKHA4 interacts with GPD1L (BioGRID) [PMID 31091453]; GPD2 (BioGRID) [PMID 31091453]; GPHN (BioGRID) [PMID 31091453]; GPI (BioGRID) [PMID 31091453]; GPKOW (BioGRID) [PMID 31091453]; GPN1 (BioGRID) [PMID 31091453]; GPR89A (BioGRID) [PMID 31091453]; GPR89B (BioGRID) [PMID 31091453]; GPRASP2 (BioGRID) [PMID 31091453]; GPS1 (BioGRID) [PMID 31091453]; GPSM1 (BioGRID) [PMID 31091453]; GPT2 (BioGRID) [PMID 31091453]; GPX1 (BioGRID) [PMID 31091453]; GPX4 (BioGRID) [PMID 31091453]; GRAMD1A (BioGRID) [PMID 31091453]; GRB2 (BioGRID) [PMID 31091453]; GRPEL1 (BioGRID) [PMID 31091453]; GRWD1 (BioGRID) [PMID 31091453]; GSK3A (BioGRID) [PMID 31091453]; GSK3B (BioGRID) [PMID 31091453]; GSPT1 (BioGRID) [PMID 31091453]; GSR (BioGRID) [PMID 31091453]; GSTK1 (BioGRID) [PMID 31091453]; GSTT2B (BioGRID) [PMID 31091453]; GTF2B (BioGRID) [PMID 31091453].
PLEKHA4 interacts with GTF2F1 (BioGRID) [PMID 31091453]; GTF2F2 (BioGRID) [PMID 31091453]; GTF2H2 (BioGRID) [PMID 31091453]; GTF2H3 (BioGRID) [PMID 31091453]; GTF2I (BioGRID) [PMID 31091453]; GTF3C1 (BioGRID) [PMID 31091453]; GTF3C3 (BioGRID) [PMID 31091453]; GTF3C4 (BioGRID) [PMID 31091453]; GTPBP1 (BioGRID) [PMID 31091453]; GTPBP10 (BioGRID) [PMID 31091453]; GTPBP2 (BioGRID) [PMID 31091453]; GTPBP4 (BioGRID) [PMID 31091453]; GTSE1 (BioGRID) [PMID 31091453]; GUF1 (BioGRID) [PMID 31091453]; GUSB (BioGRID) [PMID 31091453]; GYS1 (BioGRID) [PMID 31091453]; H1-10 (BioGRID) [PMID 31091453]; H1-2 (BioGRID) [PMID 31091453]; H1-3 (BioGRID) [PMID 31091453]; H2AC6 (BioGRID) [PMID 31091453]; H2AC7 (BioGRID) [PMID 31091453]; H2AZ1 (BioGRID) [PMID 31091453]; H2AZ2 (BioGRID) [PMID 31091453]; H2BC17 (BioGRID) [PMID 31091453]; H2BC9 (BioGRID) [PMID 31091453].
PLEKHA4 interacts with H3C13 (BioGRID) [PMID 31091453]; H3C14 (BioGRID) [PMID 31091453]; H3C15 (BioGRID) [PMID 31091453]; H4C1 (BioGRID) [PMID 31091453]; H4C11 (BioGRID) [PMID 31091453]; H4C12 (BioGRID) [PMID 31091453]; H4C13 (BioGRID) [PMID 31091453]; H4C14 (BioGRID) [PMID 31091453]; H4C15 (BioGRID) [PMID 31091453]; H4C16 (BioGRID) [PMID 31091453]; H4C2 (BioGRID) [PMID 31091453]; H4C3 (BioGRID) [PMID 31091453]; H4C4 (BioGRID) [PMID 31091453]; H4C5 (BioGRID) [PMID 31091453]; H4C6 (BioGRID) [PMID 31091453]; H4C8 (BioGRID) [PMID 31091453]; H4C9 (BioGRID) [PMID 31091453]; HACD2 (BioGRID) [PMID 31091453]; HACD3 (BioGRID) [PMID 31091453]; HADHA (BioGRID) [PMID 31091453]; HADHB (BioGRID) [PMID 31091453]; HAGH (BioGRID) [PMID 31091453]; HARS2 (BioGRID) [PMID 31091453]; HAT1 (BioGRID) [PMID 31091453]; HAUS4 (BioGRID) [PMID 31091453].
PLEKHA4 interacts with HAUS5 (BioGRID) [PMID 31091453]; HAX1 (BioGRID) [PMID 31091453]; HCFC1 (BioGRID) [PMID 31091453]; HDAC1 (BioGRID) [PMID 31091453]; HDAC2 (BioGRID) [PMID 31091453]; HDDC2 (BioGRID) [PMID 31091453]; HDGF (BioGRID) [PMID 31091453]; HDGFL2 (BioGRID) [PMID 31091453]; HDHD5 (BioGRID) [PMID 31091453]; HDLBP (BioGRID) [PMID 31091453]; HEATR1 (BioGRID) [PMID 31091453]; HEATR3 (BioGRID) [PMID 31091453]; HEATR5A (BioGRID) [PMID 31091453]; HEATR5B (BioGRID) [PMID 31091453]; HEATR6 (BioGRID) [PMID 31091453]; HECTD3 (BioGRID) [PMID 31091453]; HELLS (BioGRID) [PMID 31091453]; HELZ (BioGRID) [PMID 31091453]; HERC2 (BioGRID) [PMID 31091453]; HEXIM1 (BioGRID) [PMID 31091453]; HIP1 (BioGRID) [PMID 31091453]; HIP1R (BioGRID) [PMID 31091453]; HK1 (BioGRID) [PMID 31091453]; HK2 (BioGRID) [PMID 31091453]; HLA-C (BioGRID) [PMID 31091453].
PLEKHA4 interacts with HLA-DQB2 (BioGRID) [PMID 31091453]; HLTF (BioGRID) [PMID 31091453]; HM13 (BioGRID) [PMID 31091453]; HMGCL (BioGRID) [PMID 31091453]; HMGCS1 (BioGRID) [PMID 31091453]; HMOX2 (BioGRID) [PMID 31091453]; HMX3 (BioGRID) [PMID 31091453]; HNRNPA0 (BioGRID) [PMID 31091453]; HNRNPA1 (BioGRID) [PMID 31091453]; HNRNPA2B1 (BioGRID) [PMID 31091453]; HNRNPA3 (BioGRID) [PMID 31091453]; HNRNPAB (BioGRID) [PMID 31091453]; HNRNPC (BioGRID) [PMID 31091453]; HNRNPCL2 (BioGRID) [PMID 31091453]; HNRNPD (BioGRID) [PMID 31091453]; HNRNPDL (BioGRID) [PMID 31091453]; HNRNPF (BioGRID) [PMID 31091453]; HNRNPH1 (BioGRID) [PMID 31091453]; HNRNPH2 (BioGRID) [PMID 31091453]; HNRNPH3 (BioGRID) [PMID 31091453]; HNRNPK (BioGRID) [PMID 31091453]; HNRNPL (BioGRID) [PMID 31091453]; HNRNPLL (BioGRID) [PMID 31091453]; HNRNPM (BioGRID) [PMID 31091453]; HNRNPR (BioGRID) [PMID 31091453].
PLEKHA4 interacts with HNRNPU (BioGRID) [PMID 31091453]; HNRNPUL1 (BioGRID) [PMID 31091453]; HNRNPUL2 (BioGRID) [PMID 31091453]; HOOK1 (BioGRID) [PMID 31091453]; HP1BP3 (BioGRID) [PMID 31091453]; HPRT1 (BioGRID) [PMID 31091453]; HPS6 (BioGRID) [PMID 31091453]; HSD17B10 (BioGRID) [PMID 31091453]; HSD17B11 (BioGRID) [PMID 31091453]; HSD17B12 (BioGRID) [PMID 31091453]; HSD17B4 (BioGRID) [PMID 31091453]; HSD17B7P2 (BioGRID) [PMID 31091453]; HSDL1 (BioGRID) [PMID 31091453]; HSDL2 (BioGRID) [PMID 31091453]; HSP90AA1 (BioGRID) [PMID 31091453]; HSP90AB1 (BioGRID) [PMID 31091453]; HSP90AB2P (BioGRID) [PMID 31091453]; HSP90AB3P (BioGRID) [PMID 31091453]; HSP90AB4P (BioGRID) [PMID 31091453]; HSP90B1 (BioGRID) [PMID 31091453]; HSP90B3P (BioGRID) [PMID 31091453]; HSPA12A (BioGRID) [PMID 31091453]; HSPA14 (BioGRID) [PMID 31091453]; HSPA1A (BioGRID) [PMID 31091453]; HSPA1B (BioGRID) [PMID 31091453].
PLEKHA4 interacts with HSPA2 (BioGRID) [PMID 31091453]; HSPA4 (BioGRID) [PMID 31091453]; HSPA5 (BioGRID) [PMID 31091453]; HSPA7 (BioGRID) [PMID 31091453]; HSPA8 (BioGRID) [PMID 31091453]; HSPA9 (BioGRID) [PMID 31091453]; HSPB1 (BioGRID) [PMID 31091453]; HSPBP1 (BioGRID) [PMID 31091453]; HSPD1 (BioGRID) [PMID 31091453]; HSPH1 (BioGRID) [PMID 31091453]; HTRA2 (BioGRID) [PMID 31091453]; HTT (BioGRID) [PMID 31091453]; HUWE1 (BioGRID) [PMID 31091453]; HYOU1 (BioGRID) [PMID 31091453]; IAH1 (BioGRID) [PMID 31091453]; IARS1 (BioGRID) [PMID 31091453]; IARS2 (BioGRID) [PMID 31091453]; IBA57 (BioGRID) [PMID 31091453]; ICMT (BioGRID) [PMID 31091453]; IDH1 (BioGRID) [PMID 31091453]; IDH2 (BioGRID) [PMID 31091453]; IDH3A (BioGRID) [PMID 31091453]; IDH3B (BioGRID) [PMID 31091453]; IDH3G (BioGRID) [PMID 31091453]; IDI1 (BioGRID) [PMID 31091453].
PLEKHA4 interacts with IFIT5 (BioGRID) [PMID 31091453]; IFT74 (BioGRID) [PMID 31091453]; IFT81 (BioGRID) [PMID 31091453]; IGF2BP1 (BioGRID) [PMID 31091453]; IGF2BP2 (BioGRID) [PMID 31091453]; IGF2BP3 (BioGRID) [PMID 31091453]; IGF2R (BioGRID) [PMID 31091453]; IKBKB (BioGRID) [PMID 31091453]; IKBKG (BioGRID) [PMID 31091453]; IL17C (BioGRID) [PMID 31091453]; ILF2 (BioGRID) [PMID 31091453]; ILF3 (BioGRID) [PMID 31091453]; ILK (BioGRID) [PMID 31091453]; ILVBL (BioGRID) [PMID 31091453]; IMMT (BioGRID) [PMID 31091453]; IMPDH1 (BioGRID) [PMID 31091453]; IMPDH2 (BioGRID) [PMID 31091453]; INA (BioGRID) [PMID 31091453]; INCENP (BioGRID) [PMID 31091453]; INF2 (BioGRID) [PMID 31091453]; INO80 (BioGRID) [PMID 31091453]; INTS1 (BioGRID) [PMID 31091453]; INTS12 (BioGRID) [PMID 31091453]; INTS13 (BioGRID) [PMID 31091453]; INTS14 (BioGRID) [PMID 31091453].
PLEKHA4 interacts with INTS2 (BioGRID) [PMID 31091453]; INTS3 (BioGRID) [PMID 31091453]; INTS5 (BioGRID) [PMID 31091453]; INTS6 (BioGRID) [PMID 31091453]; INTS7 (BioGRID) [PMID 31091453]; INTS8 (BioGRID) [PMID 31091453]; INTS9 (BioGRID) [PMID 31091453]; IP6K1 (BioGRID) [PMID 31091453]; IPO11 (BioGRID) [PMID 31091453]; IPO13 (BioGRID) [PMID 31091453]; IPO4 (BioGRID) [PMID 31091453]; IPO5 (BioGRID) [PMID 31091453]; IPO7 (BioGRID) [PMID 31091453]; IPO8 (BioGRID) [PMID 31091453]; IQGAP1 (BioGRID) [PMID 31091453]; IQGAP2 (BioGRID) [PMID 31091453]; IQSEC1 (BioGRID) [PMID 31091453]; IRAK1 (BioGRID) [PMID 31091453]; IRF2BP1 (BioGRID) [PMID 31091453]; IRF2BP2 (BioGRID) [PMID 31091453]; IRS4 (BioGRID) [PMID 31091453]; ISCA2 (BioGRID) [PMID 31091453]; ISOC1 (BioGRID) [PMID 31091453]; ISOC2 (BioGRID) [PMID 31091453]; IST1 (BioGRID) [PMID 31091453].
PLEKHA4 interacts with ISY1 (BioGRID) [PMID 31091453]; ISYNA1 (BioGRID) [PMID 31091453]; ITCH (BioGRID) [PMID 31091453]; ITPA (BioGRID) [PMID 31091453]; ITPK1 (BioGRID) [PMID 31091453]; ITPR1 (BioGRID) [PMID 31091453]; ITPR3 (BioGRID) [PMID 31091453]; ITPRIP (BioGRID) [PMID 31091453]; IVD (BioGRID) [PMID 31091453]; IWS1 (BioGRID) [PMID 31091453]; JMY (BioGRID) [PMID 31091453]; JPH1 (BioGRID) [PMID 31091453]; JPT2 (BioGRID) [PMID 31091453]; JUP (BioGRID) [PMID 31091453]; KARS1 (BioGRID) [PMID 31091453]; KAT5 (IntAct/BioGRID/HPRD) [PMID 16169070]; KAT7 (BioGRID) [PMID 31091453]; KATNAL1 (BioGRID) [PMID 31091453]; KATNB1 (BioGRID) [PMID 31091453]; KCMF1 (BioGRID) [PMID 31091453]; KCTD12 (BioGRID) [PMID 31091453]; KCTD15 (BioGRID) [PMID 31091453]; KCTD3 (BioGRID) [PMID 31091453]; KDM1A (BioGRID) [PMID 31091453]; KDM3B (BioGRID) [PMID 31091453].
PLEKHA4 interacts with KDM5B (BioGRID) [PMID 31091453]; KDM6A (BioGRID) [PMID 31091453]; KHDRBS1 (BioGRID) [PMID 31091453]; KHSRP (BioGRID) [PMID 31091453]; KIAA1671 (BioGRID) [PMID 31091453]; KIAA2013 (BioGRID) [PMID 31091453]; KIDINS220 (BioGRID) [PMID 31091453]; KIF11 (BioGRID) [PMID 31091453]; KIF18B (BioGRID) [PMID 31091453]; KIF1A (BioGRID) [PMID 31091453]; KIF1B (BioGRID) [PMID 31091453]; KIF1C (BioGRID) [PMID 31091453]; KIF20A (BioGRID) [PMID 31091453]; KIF20B (BioGRID) [PMID 31091453]; KIF21A (BioGRID) [PMID 31091453]; KIF22 (BioGRID) [PMID 31091453]; KIF23 (BioGRID) [PMID 31091453]; KIF2A (BioGRID) [PMID 31091453]; KIF2C (BioGRID) [PMID 31091453]; KIF3A (BioGRID) [PMID 31091453]; KIF3B (BioGRID) [PMID 31091453]; KIF4A (BioGRID) [PMID 31091453]; KIF5B (BioGRID) [PMID 31091453]; KIF7 (BioGRID) [PMID 31091453]; KIFBP (BioGRID) [PMID 31091453].
PLEKHA4 interacts with KIFC1 (BioGRID) [PMID 31091453]; KIN (BioGRID) [PMID 31091453]; KLC2 (BioGRID) [PMID 31091453]; KLC4 (BioGRID) [PMID 31091453]; KLHL11 (BioGRID) [PMID 31091453]; KLHL12 (IntAct/BioGRID) [PMID 31091453, 32296183]; KLHL15 (BioGRID) [PMID 31091453]; KMT2A (BioGRID) [PMID 31091453]; KNSTRN (BioGRID) [PMID 31091453]; KNTC1 (BioGRID) [PMID 31091453]; KPNA1 (BioGRID) [PMID 31091453]; KPNA2 (BioGRID) [PMID 31091453]; KPNA3 (BioGRID) [PMID 31091453]; KPNA5 (BioGRID) [PMID 31091453]; KPNA6 (BioGRID) [PMID 31091453]; KPNB1 (BioGRID) [PMID 31091453]; KRI1 (BioGRID) [PMID 31091453]; KRR1 (BioGRID) [PMID 31091453]; KTI12 (BioGRID) [PMID 31091453]; KTN1 (BioGRID) [PMID 31091453]; L2HGDH (BioGRID) [PMID 31091453]; L3HYPDH (BioGRID) [PMID 31091453]; LAGE3 (BioGRID) [PMID 31091453]; LAMA2 (BioGRID) [PMID 31091453]; LANCL1 (BioGRID) [PMID 31091453].
PLEKHA4 interacts with LANCL2 (BioGRID) [PMID 31091453]; LARP1 (BioGRID) [PMID 31091453]; LARP4 (BioGRID) [PMID 31091453]; LARP4B (BioGRID) [PMID 31091453]; LARS1 (BioGRID) [PMID 31091453]; LARS2 (BioGRID) [PMID 31091453]; LAS1L (BioGRID) [PMID 31091453]; LASP1 (BioGRID) [PMID 31091453]; LATS1 (BioGRID) [PMID 31091453]; LBR (BioGRID) [PMID 31091453]; LCK (BioGRID) [PMID 31091453]; LCLAT1 (BioGRID) [PMID 31091453]; LCP1 (BioGRID) [PMID 31091453]; LDAH (BioGRID) [PMID 31091453]; LDHA (BioGRID) [PMID 31091453]; LDHB (BioGRID) [PMID 31091453]; LEMD3 (BioGRID) [PMID 31091453]; LENG8 (BioGRID) [PMID 31091453]; LETM1 (BioGRID) [PMID 31091453]; LGALS3BP (BioGRID) [PMID 31091453]; LGMN (BioGRID) [PMID 31091453]; LGTN (BioGRID) [PMID 31091453]; LIG1 (BioGRID) [PMID 31091453]; LIG3 (BioGRID) [PMID 31091453]; LIG4 (BioGRID) [PMID 31091453].
PLEKHA4 interacts with LIMA1 (BioGRID) [PMID 31091453]; LIMD1 (BioGRID) [PMID 31091453]; LIMK2 (BioGRID) [PMID 31091453]; LIMS1 (BioGRID) [PMID 31091453]; LIN7B (BioGRID) [PMID 31091453]; LINC01451 (BioGRID) [PMID 31091453]; LLGL1 (BioGRID) [PMID 31091453]; LMAN1 (BioGRID) [PMID 31091453]; LMBRD2 (BioGRID) [PMID 31091453]; LMCD1 (BioGRID) [PMID 31091453]; LMF2 (BioGRID) [PMID 31091453]; LMNA (BioGRID) [PMID 31091453]; LMNB1 (BioGRID) [PMID 31091453]; LMNB2 (BioGRID) [PMID 31091453]; LONP1 (BioGRID) [PMID 31091453]; LONP2 (BioGRID) [PMID 31091453]; LPCAT1 (BioGRID) [PMID 31091453]; LPCAT2 (BioGRID) [PMID 31091453]; LPCAT3 (BioGRID) [PMID 31091453]; LPGAT1 (BioGRID) [PMID 31091453]; LRBA (BioGRID) [PMID 31091453]; LRCH2 (BioGRID) [PMID 31091453]; LRIF1 (BioGRID/HPRD) [PMID 16169070, 31091453]; LRPPRC (BioGRID) [PMID 31091453]; LRRC40 (BioGRID) [PMID 31091453].
PLEKHA4 interacts with LRRC41 (BioGRID) [PMID 31091453]; LRRC47 (BioGRID) [PMID 31091453]; LRRC59 (BioGRID) [PMID 31091453]; LRWD1 (BioGRID) [PMID 31091453]; LSG1 (BioGRID) [PMID 31091453]; LSM12 (BioGRID) [PMID 31091453]; LSM14A (BioGRID) [PMID 31091453]; LSR (BioGRID) [PMID 31091453]; LTN1 (BioGRID) [PMID 31091453]; LUC7L (BioGRID) [PMID 31091453]; LUC7L2 (BioGRID) [PMID 31091453]; LUC7L3 (BioGRID) [PMID 31091453]; LUZP1 (BioGRID) [PMID 31091453]; LYAR (BioGRID) [PMID 31091453]; LYN (BioGRID) [PMID 31091453]; LYPLA2 (BioGRID) [PMID 31091453]; LYPLAL1 (BioGRID) [PMID 31091453]; MACF1 (BioGRID) [PMID 31091453]; MACO1 (BioGRID) [PMID 31091453]; MACROH2A1 (BioGRID) [PMID 31091453]; MACROH2A2 (BioGRID) [PMID 31091453]; MAD2L1 (BioGRID) [PMID 31091453]; MAGED2 (BioGRID) [PMID 31091453]; MAIP1 (BioGRID) [PMID 31091453]; MALT1 (BioGRID) [PMID 31091453].
PLEKHA4 interacts with MAN1A2 (BioGRID) [PMID 31091453]; MAOA (BioGRID) [PMID 31091453]; MAP1B (BioGRID) [PMID 31091453]; MAP1S (BioGRID) [PMID 31091453]; MAP2K1 (BioGRID) [PMID 31091453]; MAP2K2 (BioGRID) [PMID 31091453]; MAP2K3 (BioGRID) [PMID 31091453]; MAP2K4 (BioGRID) [PMID 31091453]; MAP2K6 (BioGRID) [PMID 31091453]; MAP2K7 (BioGRID) [PMID 31091453]; MAP3K4 (BioGRID) [PMID 31091453]; MAP3K7 (BioGRID) [PMID 31091453]; MAP4 (BioGRID) [PMID 31091453]; MAP4K4 (BioGRID) [PMID 31091453]; MAP4K5 (BioGRID) [PMID 31091453]; MAP7 (BioGRID) [PMID 31091453]; MAP7D1 (BioGRID) [PMID 31091453]; MAPK1 (BioGRID) [PMID 31091453]; MAPK7 (BioGRID) [PMID 31091453]; MAPK9 (BioGRID) [PMID 31091453]; MAPRE1 (BioGRID) [PMID 31091453]; MAPRE2 (BioGRID) [PMID 31091453]; MARCHF5 (BioGRID) [PMID 31091453]; MARCKS (BioGRID) [PMID 31091453]; MARK1 (BioGRID) [PMID 31091453].
PLEKHA4 interacts with MARK2 (BioGRID) [PMID 31091453]; MARK3 (BioGRID) [PMID 31091453]; MARS1 (BioGRID) [PMID 31091453]; MAT1A (BioGRID) [PMID 31091453]; MAT2A (BioGRID) [PMID 31091453]; MAT2B (BioGRID) [PMID 31091453]; MAZ (BioGRID) [PMID 31091453]; MBD1 (BioGRID) [PMID 31091453]; MBD2 (BioGRID) [PMID 31091453]; MBD3 (BioGRID) [PMID 31091453]; MBNL1 (BioGRID) [PMID 31091453]; MBOAT2 (BioGRID) [PMID 31091453]; MBOAT7 (BioGRID) [PMID 31091453]; MBTPS2 (BioGRID) [PMID 31091453]; MC1R (BioGRID) [PMID 31091453]; MCAT (BioGRID) [PMID 31091453]; MCCC1 (BioGRID) [PMID 31091453]; MCCC2 (BioGRID) [PMID 31091453]; MCM10 (BioGRID) [PMID 31091453]; MCM2 (BioGRID) [PMID 31091453]; MCM3 (BioGRID) [PMID 31091453]; MCM3AP (BioGRID) [PMID 31091453]; MCM4 (BioGRID) [PMID 31091453]; MCM5 (BioGRID) [PMID 31091453]; MCM6 (BioGRID) [PMID 31091453].
PLEKHA4 interacts with MCM7 (BioGRID) [PMID 31091453]; MCMBP (BioGRID) [PMID 31091453]; MCRIP1 (BioGRID) [PMID 31091453]; MCU (BioGRID) [PMID 31091453]; MDC1 (BioGRID) [PMID 31091453]; MDH1 (BioGRID) [PMID 31091453]; MDN1 (BioGRID) [PMID 31091453]; MEAF6 (BioGRID) [PMID 31091453]; MED12 (BioGRID) [PMID 31091453]; MED14 (BioGRID) [PMID 31091453]; MED16 (BioGRID) [PMID 31091453]; MED23 (BioGRID) [PMID 31091453]; MED24 (BioGRID) [PMID 31091453]; MEI4 (IntAct/BioGRID) [PMID 32296183]; MELK (BioGRID) [PMID 31091453]; MEN1 (BioGRID) [PMID 31091453]; METTL13 (BioGRID) [PMID 31091453]; METTL15 (BioGRID) [PMID 31091453]; METTL2B (BioGRID) [PMID 31091453]; MFN1 (BioGRID) [PMID 31091453]; MFN2 (BioGRID) [PMID 31091453]; MGMT (BioGRID) [PMID 31091453]; MIB1 (BioGRID) [PMID 31091453]; MICAL3 (BioGRID) [PMID 31091453]; MICOS13 (BioGRID) [PMID 31091453].
PLEKHA4 interacts with MICU1 (BioGRID) [PMID 31091453]; MINK1 (BioGRID) [PMID 31091453]; MIOS (BioGRID) [PMID 31091453]; MIS18A (BioGRID) [PMID 31091453]; MIS18BP1 (BioGRID) [PMID 31091453]; MITD1 (BioGRID) [PMID 31091453]; MKI67 (BioGRID) [PMID 31091453]; MKRN2 (BioGRID) [PMID 31091453]; MLEC (BioGRID) [PMID 31091453]; MLH1 (BioGRID) [PMID 31091453]; MLST8 (BioGRID) [PMID 31091453]; MMACHC (BioGRID) [PMID 31091453]; MMS19 (BioGRID) [PMID 31091453]; MOCS2 (BioGRID) [PMID 31091453]; MOCS3 (BioGRID) [PMID 31091453]; MON2 (BioGRID) [PMID 31091453]; MORC3 (BioGRID) [PMID 31091453]; MORC4 (BioGRID) [PMID 31091453]; MOSPD2 (BioGRID) [PMID 31091453]; MOV10 (BioGRID) [PMID 31091453]; MPI (BioGRID) [PMID 31091453]; MPP1 (BioGRID) [PMID 31091453]; MRE11 (BioGRID) [PMID 31091453]; MRGBP (BioGRID) [PMID 31091453]; MRI1 (BioGRID) [PMID 31091453].
PLEKHA4 interacts with MRM2 (BioGRID) [PMID 31091453]; MRM3 (BioGRID) [PMID 31091453]; MRPL1 (BioGRID) [PMID 31091453]; MRPL11 (BioGRID) [PMID 31091453]; MRPL12 (BioGRID) [PMID 31091453]; MRPL13 (BioGRID) [PMID 31091453]; MRPL14 (BioGRID) [PMID 31091453]; MRPL15 (BioGRID) [PMID 31091453]; MRPL16 (BioGRID) [PMID 31091453]; MRPL17 (BioGRID) [PMID 31091453]; MRPL21 (BioGRID) [PMID 31091453]; MRPL23 (BioGRID) [PMID 31091453]; MRPL24 (BioGRID) [PMID 31091453]; MRPL3 (BioGRID) [PMID 31091453]; MRPL37 (BioGRID) [PMID 31091453]; MRPL38 (BioGRID) [PMID 31091453]; MRPL39 (BioGRID) [PMID 31091453]; MRPL4 (BioGRID) [PMID 31091453]; MRPL41 (BioGRID) [PMID 31091453]; MRPL43 (BioGRID) [PMID 31091453]; MRPL44 (BioGRID) [PMID 31091453]; MRPL47 (BioGRID) [PMID 31091453]; MRPL49 (BioGRID) [PMID 31091453]; MRPL53 (BioGRID) [PMID 31091453]; MRPL58 (BioGRID) [PMID 31091453].
PLEKHA4 interacts with MRPL9 (BioGRID) [PMID 31091453]; MRPS10 (BioGRID) [PMID 31091453]; MRPS12 (BioGRID) [PMID 31091453]; MRPS14 (BioGRID) [PMID 31091453]; MRPS15 (BioGRID) [PMID 31091453]; MRPS16 (BioGRID) [PMID 31091453]; MRPS17 (BioGRID) [PMID 31091453]; MRPS18A (BioGRID) [PMID 31091453]; MRPS18B (BioGRID) [PMID 31091453]; MRPS22 (BioGRID) [PMID 31091453]; MRPS25 (BioGRID) [PMID 31091453]; MRPS27 (BioGRID) [PMID 31091453]; MRPS30 (BioGRID) [PMID 31091453]; MRPS31 (BioGRID) [PMID 31091453]; MRPS34 (BioGRID) [PMID 31091453]; MRPS35 (BioGRID) [PMID 31091453]; MRPS5 (BioGRID) [PMID 31091453]; MRPS6 (BioGRID) [PMID 31091453]; MRPS7 (BioGRID) [PMID 31091453]; MRPS9 (BioGRID) [PMID 31091453]; MRTO4 (BioGRID) [PMID 31091453]; MSH2 (BioGRID) [PMID 31091453]; MSH3 (BioGRID) [PMID 31091453]; MSH6 (BioGRID) [PMID 31091453]; MSMO1 (BioGRID) [PMID 31091453].
PLEKHA4 interacts with MSTO1 (BioGRID) [PMID 31091453]; MT1H (BioGRID) [PMID 31091453]; MTA1 (BioGRID) [PMID 31091453]; MTA2 (BioGRID) [PMID 31091453]; MTA3 (BioGRID) [PMID 31091453]; MTAP (BioGRID) [PMID 31091453]; MTDH (BioGRID) [PMID 31091453]; MTERF3 (BioGRID) [PMID 31091453]; MTERF4 (BioGRID) [PMID 31091453]; MTFR1 (BioGRID) [PMID 31091453]; MTG2 (BioGRID) [PMID 31091453]; MTHFD1 (BioGRID) [PMID 31091453]; MTHFD1L (BioGRID) [PMID 31091453]; MTHFD2 (BioGRID) [PMID 31091453]; MTNAP1 (BioGRID) [PMID 31091453]; MTOR (BioGRID) [PMID 31091453]; MTPAP (BioGRID) [PMID 31091453]; MTREX (BioGRID) [PMID 31091453]; MTX1 (BioGRID) [PMID 31091453]; MTX2 (BioGRID) [PMID 31091453]; MTX3 (BioGRID) [PMID 31091453]; MUC5AC (BioGRID) [PMID 31091453]; MUL1 (BioGRID) [PMID 31091453]; MVB12A (BioGRID) [PMID 31091453]; MVD (BioGRID) [PMID 31091453].
PLEKHA4 interacts with MYBBP1A (BioGRID) [PMID 31091453]; MYCBP2 (BioGRID) [PMID 31091453]; MYD88 (BioGRID) [PMID 31091453]; MYH10 (BioGRID) [PMID 31091453]; MYH11 (BioGRID) [PMID 31091453]; MYH14 (BioGRID) [PMID 31091453]; MYH3 (BioGRID) [PMID 31091453]; MYH9 (BioGRID) [PMID 31091453]; MYL12B (BioGRID) [PMID 31091453]; MYL6 (BioGRID) [PMID 31091453]; MYL6B (BioGRID) [PMID 31091453]; MYL9 (BioGRID) [PMID 31091453]; MYO18A (BioGRID) [PMID 31091453]; MYO19 (BioGRID) [PMID 31091453]; MYO1A (BioGRID) [PMID 31091453]; MYO1B (BioGRID) [PMID 31091453]; MYO1C (BioGRID) [PMID 31091453]; MYO1D (BioGRID) [PMID 31091453]; MYO1E (BioGRID) [PMID 31091453]; MYO1F (BioGRID) [PMID 31091453]; MYO5A (BioGRID) [PMID 31091453]; MYO5B (BioGRID) [PMID 31091453]; MYO5C (BioGRID) [PMID 31091453]; MYO6 (BioGRID) [PMID 31091453]; MYO9A (BioGRID) [PMID 31091453].